# sulfathiazole

Organism: Homo sapiens
Source: DSigDB
Evidence: PubChem bioassay activity

Targets (1):
- HSPB1 (heat shock protein family B (small) member 1): Ratio Potency (uM) 54.941 uM
